TG(20:3(5Z,8Z,11Z)/20:5(5Z,8Z,11Z,14Z,17Z)/18:2(9Z,12Z))
Homo sapiens, Harmonizome dataset HMDB Metabolites of Enzymes

Link: http://www.hmdb.ca/metabolites/HMDB51340
Set type: metabolite
Association: protein-metabolite associations by manual literature curation
Measurement: association by literature curation

Genes (34):
SLC27A1 MOGAT3 MOGAT1 LIPE CES1 CPT1B LIPG APOA5 CETP DGAT2 LPL PNLIPRP2 APOC3 MGLL P4HB APOB PNLIPRP1 PNLIP LIPC APOA4 PNPLA4 PNPLA3 CD36 LIPA CPT1A
APOE DGAT1 CEL MTTP MOGAT2 LIPF APOA1 PLB1 CPT2
